Organism: Mus musculus
Source: miEAA, miRWalk GO mature

microRNAs (15):
mmu-let-7b-5p, mmu-miR-124-3p, mmu-miR-17-5p, mmu-miR-181a-5p, mmu-miR-19b-3p, mmu-miR-1a-3p, mmu-miR-223-3p, mmu-miR-24-3p, mmu-miR-297a-5p, mmu-miR-301b-3p, mmu-miR-30e-5p, mmu-miR-340-5p, mmu-miR-34b-5p, mmu-miR-708-5p, mmu-miR-9-5p

microRNA set: GO0050896 response to stimulus
